# Charcot-Marie-Tooth disease axonal type 2JJ

Organism: Xenopus laevis
Source: Alliance of Genome Resources disease annotations
Evidence codes: IEA electronic annotation

A Charcot-Marie-Tooth disease type 2 that is characterized by adult onset of distal sensory impairment and distal muscle weakness and atrophy predominantly affecting the lower limbs and that has material basis in heterozygous mutation in the BAG3 gene on chromosome 10q26.

Associated genes (2):
- bag3.S (BAG cochaperone 3 S homeolog): implicated via orthology, IEA based on BAG3 (Hsa)
- bag3.L (BAG cochaperone 3 L homeolog): implicated via orthology, IEA based on BAG3 (Hsa)

Identifier: DOID:0051043
Synonyms: Charcot-Marie-Tooth neuropathy, type 2JJ; CMT2JJ
Parent terms: is a Charcot-Marie-Tooth disease type 2; is a autosomal dominant disease
